Organism: Rattus norvegicus
Source: miEAA, miRTarBase mature

microRNAs (2):
- rno-miR-222-3p
- rno-miR-221-3p

microRNA set: Cdkn1b
